Organism: Homo sapiens
Source: DisGeNET, all sources
Class: Disease or Syndrome

Score below 0.1, mostly text-mined (38):
TNF, IL1B, IL10, FBXW7, CRP, SEPTIN1, HLA-A, HLA-B, HLA-C, HLA-DRB1, HP, IL1A, IL1RN, IL4, IL6, CXCL8, IL10RA, IL13RA1, IL13RA2, IL15, IL17A, KIR2DL2, KIR2DL3, KLRC2, MMP9,
MSMB, MST1, CCL2, IL18R1, EBI3, LYVE1, TMPRSS13, LMLN, RBM45, OR10A4, MIR155, MIR184, MIR147B

Disease: Neonatal chlamydial conjunctivitis
UMLS: C0343723
